# Flupenthixol

Organism: Homo sapiens
Source: Harmonizome dataset HMDB Metabolites of Enzymes
Set type: metabolite
Association: protein-metabolite associations by manual literature curation
Measurement: association by literature curation

Genes (7):
ABCB1, ADRA1A, CHRM1, DDC, DRD1, DRD2, HTR2A

Link: http://www.hmdb.ca/metabolites/HMDB15013
